hydrolase activity, acting on carbon-nitrogen (but not peptide) bonds
Dictyostelium discoideum, Gene Ontology annotations

Catalysis of the hydrolysis of any carbon-nitrogen bond, C-N, with the exception of peptide bonds.

Identifier: GO:0016810
Parent terms: is a hydrolase activity
Child terms with annotated genes: hydrolase activity, acting on carbon-nitrogen (but not peptide) bonds, in linear amides (29); hydrolase activity, acting on carbon-nitrogen (but not peptide) bonds, in cyclic amides (8); hydrolase activity, acting on carbon-nitrogen (but not peptide) bonds, in linear amidines (2); hydrolase activity, acting on carbon-nitrogen (but not peptide) bonds, in cyclic amidines (20); deaminase activity (20)
Aspect: molecular function
Evidence codes: IEA electronic annotation

Genes annotated directly: enables, IEA (8):
- allB2 (hypothetical protein)
- amdhd1 (amidohydrolase domain containing protein 1)
- DDB_G0285467 (metal-dependent hydrolase family protein)
- DDB_G0280767 (hypothetical protein)
- pyr1-3 (aspartate carbamoyltransferase)
- pyd2 (pyrimidine hydrase)
- allB1 (hypothetical protein)
- guaD (guanine deaminase)

Further genes annotated to more specific terms (54):
DDB_G0280195 gchA DDB_G0267848 dcd3B DDB_G0279357 argE DDB_G0271914 dcd3A dcd2B cda DDB_G0283121 DDB_G0293580 aspA sir2E DDB_G0268024 DDB_G0282171 DDB_G0278943 gatA DDB_G0288305 DDB_G0286161 pigL amdA allC nagB1 DDB_G0272030
DDB_G0288099 purH dcd2A DDB_G0280291 DDB_G0275179 nit1-1 DDB_G0275081 DDB_G0288157 DDB_G0275967 DDB_G0288019 DDB_G0272442 acy1 DDB_G0268168 nadsyn1 DDB_G0283413 DDB_G0286691 DDB_G0289195 DDB_G0277761 DDB_G0279267 pyd3 nit2 ada nit1-2 DDB_G0270338 gnpda1
DDB_G0268194 DDB_G0291984 oplah pncA
